Sudden Cardiac Death
Homo sapiens, Rat Genome Database disease ontology annotations

Unexpected rapid natural death due to cardiovascular collapse within one hour of initial symptoms. It is usually caused by the worsening of existing heart diseases. The sudden onset of symptoms, such as CHEST PAIN and CARDIAC ARRHYTHMIAS, particularly VENTRICULAR TACHYCARDIA, can lead to the loss of consciousness and cardiac arrest followed by biological death. (from Braunwald's Heart Disease: A Textbook of Cardiovascular Medicine, 7th ed., 2005)

Identifier: DOID:9007925
Synonyms: sudden cardiac arrest; sudden cardiac arrests
Parent terms: is a cardiac arrest; is a Sudden Death
Child terms with annotated genes: Sudden Cardiac Failure, Infantile (1); Alcohol-Induced Sudden Cardiac Failure (1)
Evidence codes: EXP inferred from experiment; IAGP association of genotype and phenotype; IEP expression pattern; ISO sequence orthology

Genes annotated directly (33):
- ACSL3 (acyl-CoA synthetase long chain family member 3): disease progression, IAGP PMID:22661490
- ADRA2B (adrenoceptor alpha 2B): IAGP PMID:12535806
- ANK2 (ankyrin 2): IAGP PMID:12571597; IAGP from ClinVar PMID:28492532
- APOB (apolipoprotein B): IEP PMID:17045270
- CACNA1C (calcium voltage-gated channel subunit alpha1 C): IAGP from ClinVar PMID:25741868
- CACNB2 (calcium voltage-gated channel auxiliary subunit beta 2): IAGP from ClinVar PMID:25741868
- DSP (desmoplakin): EXP from CTD PMID:20435227; IAGP from ClinVar PMID:20716751; IAGP from ClinVar PMID:20864495; 1 more
- GJA1 (gap junction protein alpha 1): treatment, ISO PMID:22093512
- GPD1L (glycerol-3-phosphate dehydrogenase 1 like): IAGP from ClinVar PMID:23861362
- HCN4 (hyperpolarization activated cyclic nucleotide gated potassium channel 4): IAGP from ClinVar PMID:28492532
- IL6 (interleukin 6): susceptibility, IEP PMID:23906927
- ITGB3 (integrin subunit beta 3): IAGP PMID:20846430
- JUP (junction plakoglobin): IAGP from ClinVar PMID:25741868
- KCNH2 (potassium voltage-gated channel subfamily H member 2): IAGP from ClinVar; IAGP from ClinVar PMID:10973849; IAGP from ClinVar PMID:18508782
- KNG1 (kininogen 1): susceptibility, IAGP PMID:19716087
- LMNA (lamin A/C): EXP from CTD PMID:15996213
- MYBPC3 (myosin binding protein C3): EXP from CTD PMID:20435227; IAGP from ClinVar PMID:22958901
- MYH6 (myosin heavy chain 6): IAGP from ClinVar PMID:25741868
- MYH7 (myosin heavy chain 7): IAGP from ClinVar PMID:12707239; IAGP from ClinVar PMID:25741868
- MYL2 (myosin light chain 2): IAGP from ClinVar PMID:25741868
- MYOM2 (myomesin 2): IAGP from ClinVar PMID:25741868
- PKP2 (plakophilin 2): IAGP from ClinVar PMID:25741868
- RBM20 (RNA binding motif protein 20): IAGP from ClinVar PMID:25741868
- RYR2 (ryanodine receptor 2): EXP from CTD PMID:31913406; IAGP from ClinVar; IAGP from ClinVar PMID:25741868
- SCN10A (sodium voltage-gated channel alpha subunit 10): IAGP from ClinVar PMID:25053638
- SCN5A (sodium voltage-gated channel alpha subunit 5): IAGP from ClinVar PMID:14985827; IAGP from ClinVar PMID:16712702; IAGP from ClinVar PMID:23085483; 1 more
- SLC25A4 (solute carrier family 25 member 4): IAGP from ClinVar PMID:25741868
- SP4 (Sp4 transcription factor): ISO PMID:11007485
- TMEM43 (transmembrane protein 43): EXP from CTD PMID:20435227
- TNNI3 (troponin I3, cardiac type): IAGP from ClinVar PMID:21839045
- TNNT2 (troponin T2, cardiac type): EXP from CTD PMID:17556660; IAGP from ClinVar PMID:23861362
- TRPM4 (transient receptor potential cation channel subfamily M member 4): IAGP from ClinVar PMID:28492532
- TTN (titin): IAGP from ClinVar PMID:25741868

Further genes annotated to more specific terms (1):
- PPA2 (inorganic pyrophosphatase 2)
